microRNA set: chr10 81104614 81104675
Species: Mus musculus
Database: miEAA, miRBase Cluster precursor

microRNAs (2):
mmu-mir-5615-1 mmu-mir-5615-2
